Set: Amoxapine
Species: Homo sapiens
Database: Enrichr library MAGMA Drugs and Diseases
Set type: genes mapped to variants associated with a trait
Resource: https://github.com/nybell/drugsets/tree/main/DATA/GENESETS

Genes (52):
- HTR2A (5-hydroxytryptamine receptor 2A)
- GABRA5 (gamma-aminobutyric acid type A receptor subunit alpha5)
- HRH1 (histamine receptor H1)
- HTR2C (5-hydroxytryptamine receptor 2C)
- CHRM2 (cholinergic receptor muscarinic 2)
- CYP2D6 (cytochrome P450 family 2 subfamily D member 6 (gene/pseudogene))
- HTR6 (5-hydroxytryptamine receptor 6)
- HTR1B (5-hydroxytryptamine receptor 1B)
- GABRP (gamma-aminobutyric acid type A receptor subunit pi)
- GABRA6 (gamma-aminobutyric acid type A receptor subunit alpha6)
- HTR7 (5-hydroxytryptamine receptor 7)
- CHRM1 (cholinergic receptor muscarinic 1)
- THPO (thrombopoietin)
- GABRB2 (gamma-aminobutyric acid type A receptor subunit beta2)
- ADRA1A (adrenoceptor alpha 1A)
- VDR (vitamin D receptor)
- ADRA2B (adrenoceptor alpha 2B)
- ADRA1B (adrenoceptor alpha 1B)
- ADRA2C (adrenoceptor alpha 2C)
- TP53 (tumor protein p53)
- GABRA4 (gamma-aminobutyric acid type A receptor subunit alpha4)
- GABRB3 (gamma-aminobutyric acid type A receptor subunit beta3)
- DRD2 (dopamine receptor D2)
- GABRA1 (gamma-aminobutyric acid type A receptor subunit alpha1)
- HRH4 (histamine receptor H4)
- CHRM3 (cholinergic receptor muscarinic 3)
- HTT (huntingtin)
- DRD1 (dopamine receptor D1)
- DRD4 (dopamine receptor D4)
- SLC6A4 (solute carrier family 6 member 4)
- HTR3A (5-hydroxytryptamine receptor 3A)
- GABRG2 (gamma-aminobutyric acid type A receptor subunit gamma2)
- ADRA1D (adrenoceptor alpha 1D)
- SLC6A3 (solute carrier family 6 member 3)
- CHRM4 (cholinergic receptor muscarinic 4)
- DRD3 (dopamine receptor D3)
- HTR2B (5-hydroxytryptamine receptor 2B)
- GABRE (gamma-aminobutyric acid type A receptor subunit epsilon)
- ADRA2A (adrenoceptor alpha 2A)
- GABRD (gamma-aminobutyric acid type A receptor subunit delta)
- DRD5 (dopamine receptor D5)
- GABRG3 (gamma-aminobutyric acid type A receptor subunit gamma3)
- NAT1 (N-acetyltransferase 1)
- KCNH2 (potassium voltage-gated channel subfamily H member 2)
- GABRA3 (gamma-aminobutyric acid type A receptor subunit alpha3)
- GABRQ (gamma-aminobutyric acid type A receptor subunit theta)
- GABRA2 (gamma-aminobutyric acid type A receptor subunit alpha2)
- CHRM5 (cholinergic receptor muscarinic 5)
- HTR1A (5-hydroxytryptamine receptor 1A)
- GABRG1 (gamma-aminobutyric acid type A receptor subunit gamma1)
- GABRB1 (gamma-aminobutyric acid type A receptor subunit beta1)
- SLC6A2 (solute carrier family 6 member 2)
